# GOBP_RESPIRATORY_TUBE_DEVELOPMENT

Organism: Homo sapiens
Source: MSigDB 2026.2.Hs, GO biological process

respiratory tube development

Members (70):
- ABCA3 (ATP binding cassette subfamily A member 3)
- ASCL1 (achaete-scute family bHLH transcription factor 1)
- ATP7A (ATPase copper transporting alpha)
- BAG6 (BAG cochaperone 6)
- BLOC1S6 (biogenesis of lysosomal organelles complex 1 subunit 6)
- BMP2 (bone morphogenetic protein 2)
- BMP4 (bone morphogenetic protein 4)
- BMPR2 (bone morphogenetic protein receptor type 2)
- CCDC39 (coiled-coil domain 39 molecular ruler complex subunit)
- CCDC40 (coiled-coil domain 40 molecular ruler complex subunit)
- CDC42 (cell division cycle 42)
- CEBPA (CCAAT enhancer binding protein alpha)
- CELSR1 (cadherin EGF LAG seven-pass G-type receptor 1)
- CHI3L1 (chitinase 3 like 1)
- CLCN2 (chloride voltage-gated channel 2)
- CLDN18 (claudin 18)
- COL3A1 (collagen type III alpha 1 chain)
- CRISPLD2 (cysteine rich secretory protein LCCL domain containing 2)
- CTSH (cathepsin H)
- CTSZ (cathepsin Z)
- DNAAF1 (dynein axonemal assembly factor 1)
- EPAS1 (endothelial PAS domain protein 1)
- ERRFI1 (ERBB receptor feedback inhibitor 1)
- FBN1 (fibrillin 1)
- FGF10 (fibroblast growth factor 10)
- FGF7 (fibroblast growth factor 7)
- FGFR2 (fibroblast growth factor receptor 2)
- FOXF1 (forkhead box F1)
- FOXJ1 (forkhead box J1)
- GLI2 (GLI family zinc finger 2)
- GRHL2 (grainyhead like transcription factor 2)
- HECA (HECA ribonucleoprotein granule regulator)
- HMGCS2 (3-hydroxy-3-methylglutaryl-CoA synthase 2)
- IGFBP5 (insulin like growth factor binding protein 5)
- IL13 (interleukin 13)
- ITGA3 (integrin subunit alpha 3)
- LOXL3 (lysyl oxidase like 3)
- LTA4H (leukotriene A4 hydrolase)
- MME (membrane metalloendopeptidase)
- NFIB (nuclear factor I B)
- NKX2-1 (NK2 homeobox 1)
- NPHP3 (nephrocystin 3)
- PCSK5 (proprotein convertase subtilisin/kexin type 5)
- PDGFA (platelet derived growth factor subunit A)
- PDPN (podoplanin)
- PHEX (phosphate regulating endopeptidase X-linked)
- PHF14 (PHD finger protein 14)
- PKD1 (polycystin 1, transient receptor potential channel interacting)
- PKDCC (protein kinase domain containing, cytoplasmic)
- PROX1 (prospero homeobox 1)
- RBP4 (retinol binding protein 4)
- RCN3 (reticulocalbin 3)
- SFTPD (surfactant protein D)
- SHH (sonic hedgehog signaling molecule)
- SLC23A1 (solute carrier family 23 member 1)
- SOX11 (SRY-box transcription factor 11)
- SREBF1 (sterol regulatory element binding transcription factor 1)
- SRSF6 (serine and arginine rich splicing factor 6)
- STRA6 (signaling receptor and transporter of retinol STRA6)
- TBX2 (T-box transcription factor 2)
- TCF21 (transcription factor 21)
- TGFB3 (transforming growth factor beta 3)
- TNF (tumor necrosis factor)
- TP73 (tumor protein p73)
- VEGFA (vascular endothelial growth factor A)
- WFDC2 (WAP four-disulfide core domain 2)
- WNT11 (Wnt family member 11)
- WNT7B (Wnt family member 7B)
- YWHAZ (tyrosine 3-monooxygenase/tryptophan 5-monooxygenase activation protein zeta)
- ZIC3 (Zic family zinc finger 3)

Exact source: GO:0030323
